growth hormone insensitivity syndrome with immune dysregulation 2
Xenopus laevis, Alliance of Genome Resources disease annotations

A syndrome that is characterized by short stature due to insensitivity to growth hormone and that has material basis in heterozygous mutation in the STAT5B gene on chromosome 17q21.

Identifier: DOID:0080837
Synonyms: GHISID2; growth hormone insensitivity syndrome with immune dysregulation 2, autosomal dominant; growth hormone insensitivity with immune dysregulation 2; growth hormone insensitivity with immune dysregulation 2, autosomal dominant
Parent terms: is a autosomal dominant disease; is a Growth Hormone Insensitivity with Immune Dysregulation
Evidence codes: IEA electronic annotation

Associated genes (2):
- stat5b.L (signal transducer and activator of transcription 5B L homeolog): implicated via orthology, IEA based on STAT5B (Hsa)
- stat5b.S (signal transducer and activator of transcription 5B S homeolog): implicated via orthology, IEA based on STAT5B (Hsa)
